detoxification of hydrogen peroxide
Homo sapiens, Gene Ontology annotations

Any process that reduces or removes the toxicity of hydrogen peroxide. These include transport of hydrogen peroxide away from sensitive areas and to compartments or complexes whose purpose is sequestration.

Identifier: GO:0061691
Parent terms: is a hydrogen peroxide metabolic process; is a detoxification of inorganic compound; part of response to hydrogen peroxide
Child terms with annotated genes: cellular detoxification of hydrogen peroxide (2)
Aspect: biological process
Evidence codes: IDA direct assay

Genes annotated directly (1):
- PARK7 (Parkinsonism associated deglycase): involved in, IDA PMID:14749723

Further genes annotated to more specific terms (2):
TXN CAT
